TESEVATINIB
Homo sapiens, DGIdb

Targets (7):
- EGFR (epidermal growth factor receptor): inhibitor; ChEMBL, GuideToPharmacology, MyCancerGenome, TALC, TdgClinicalTrial
- EPHB4 (EPH receptor B4): inhibitor; ChEMBL, GuideToPharmacology, MyCancerGenome, TALC, TTD, TdgClinicalTrial
- ERBB2 (erb-b2 receptor tyrosine kinase 2): inhibitor; ChEMBL, GuideToPharmacology, MyCancerGenome, TALC, TdgClinicalTrial
- FLT1 (fms related receptor tyrosine kinase 1): inhibitor; MyCancerGenome, TdgClinicalTrial
- FLT4 (fms related receptor tyrosine kinase 4): inhibitor; GuideToPharmacology, MyCancerGenome, TdgClinicalTrial
- KDR (kinase insert domain receptor): inhibitor; GuideToPharmacology, MyCancerGenome, TALC, TdgClinicalTrial
- PTK2B (protein tyrosine kinase 2 beta): TTD
